Pathway: S-methyl-5'-thioadenosine degradation
Species: Homo sapiens
Database: Biocyc, Enrichment Map gene sets
Identifier: PWY-6756

Genes (1):
- MTAP (methylthioadenosine phosphorylase)
